Gene set: TG(20:1(11Z)/20:5(5Z,8Z,11Z,14Z,17Z)/20:5(5Z,8Z,11Z,14Z,17Z))
Species: Homo sapiens
Database: Harmonizome dataset HMDB Metabolites of Enzymes
Link: http://www.hmdb.ca/metabolites/HMDB50809
Set type: metabolite
Association: protein-metabolite associations by manual literature curation
Measurement: association by literature curation

Genes (34):
APOA1, APOA4, APOA5, APOB, APOC3, APOE, CD36, CEL, CES1, CETP, CPT1A, CPT1B, CPT2, DGAT1, DGAT2, LIPA, LIPC, LIPE, LIPF, LIPG, LPL, MGLL, MOGAT1, MOGAT2, MOGAT3,
MTTP, P4HB, PLB1, PNLIP, PNLIPRP1, PNLIPRP2, PNPLA3, PNPLA4, SLC27A1
